Organism: Mus musculus
Source: Enrichr library MGI Mammalian Phenotype Level 4 2024
Set type: genes associated with a phenotype
Resource: http://www.informatics.jax.org/

Genes (13):
Cbs, Cd320, Chdh, Cth, Folr1, Hcfc1, Mmachc, Mthfr, Mtr, Mtrr, Qdpr, Slc38a3, Slc46a1

Gene list: Increased Circulating Homocysteine Level MP:0012335
